Isothrix bistriata: curated Gene Ontology annotations
Source: UniProt-GOA
Evidence codes: ISS sequence or structural similarity

mitochondrial inner membrane (cellular component, GO:0005743)
- MT-CYB (Cytochrome b): located in, ISS
